protease binding
Homo sapiens, Harmonizome dataset GO Molecular Function Annotations 2025

Interacting selectively and non-covalently with any protease or peptidase. (Gene Ontology, GO_0002020)

Link: http://amigo.geneontology.org/amigo/term/GO:0002020
Set type: molecular function
Association: gene-molecular function associations from curated gene annotations
Measurement: association by literature curation

Genes (120):
TNFAIP3 ANXA2 ITGB3 CD177 FCER2 FN1 ALPP BRCA2 PLG INSL3 VCP TNFRSF8 SUMO1 COL1A2 PRKN DERL1 FAM20C F3 BCL2L10 MAGEA3 PARK7 SERPINA5 SERPINA1 VWF F2RL1
ADAMTS4 LONP2 SELENOS ELANE POLGARF BCL10 COL1A1 ECM1 SEMG2 ITGB1 PZP TTR SERPINF2 NOL3 SPATA2 CARD18 CFLAR TNFRSF10A SLC2A13 PTEN TYSND1 BANK1 ACR COMP SERPINB3
LCOR XBP1 BAG6 GLMN PYCARD CTSG TIMP2 FADD TWNK CCBE1 ITGA3 F2RL3 ROCK2 NFRKB CST7 FLOT2 SFTPA2 FURIN SERPINB6 SART3 TNF RNF103-CHMP3 SERPINC1 CARD16 CRADD
SERPINE1 SERPINB13 TP53 RIPK2 BFAR SELL SERPINB4 THAP5 FLOT1 CSTA PINK1 ADAMTSL4 NLRC4 ADRM1 BCL2 CST3 SERPINB9 CLTC A2M AMFR SRI GSK3B LDLR NLRP7 DPP4
COL3A1 DVL3 SYVN1 PRNP NHERF4 RIOK3 NTRK2 THBS1 CSTB RNF139 ITGAV STIM1 RFFL RAD23A BIN1 ATP9A MARCHF6 TRIP4 INS BDKRB2
